Organism: Homo sapiens
Source: Enrichr library lncHUB lncRNA Co-Expression
Set type: genes whose expression correlates most with the named gene across public RNA-seq samples
Resource: https://amp.pharm.mssm.edu/lnchub/

Genes (100):
A1BG, ABHD1, ABHD14B, ACAA1, ACBD4, ADH6, ADHFE1, AMT, APOC1, APOC4, APOM, ASPDH, ATPAF2, BPHL, C11orf71, C16orf86, C17orf100, CCL16, CCS, CYB5D2, CYP27A1, DCXR, DDT, DDTL, DECR2,
DHRS12, DHRS4, DHRS4L2, DLEC1, DNAJC30, ECI1, ECI2, ETFB, FAH, FAHD2A, FMC1, FTCD, FUOM, GALK1, GALT, GAMT, GATB, GATD3, GATD3B, GCAT, GCDH, GLYCTK, GRHPR, GSTZ1, HAAO,
HAGH, HAO1, HEXIM2, HGD, HINT2, HMGCL, HSD17B8, HSPB9, IDNK, LDHD, LIME1, MBLAC1, METTL23, MGMT, MIP, MRM3, MSRB2, MST1, MTHFS, NDUFB1, NR1I3, NUDT6, NUDT7, OCEL1, OXSM,
PCYT2, PEMT, PEX11G, PEX39, PROC, PROZ, PXMP2, SARDH, SAT2, SCRN2, SELENOO, SERPINA4, SIRT5, SLC26A1, SLC27A5, SPATA24, ST20-MTHFS, SURF1, TACO1, TCP10L, TEX56P, TMEM143, TMEM256, TMEM82, ZNF747

Gene set: LINC02776
